Sarda sarda: curated Gene Ontology annotations
Source: UniProt-GOA
Evidence codes: ISS sequence or structural similarity

mitochondrial inner membrane (cellular component, GO:0005743)
- mt-cyb (Cytochrome b): located in, ISS
